microRNA set: HGSNAT
Species: Homo sapiens
Database: miEAA, NPInter precursor

microRNAs (2):
- hsa-mir-6838
- hsa-mir-107
